Organism: Saccharomyces cerevisiae
Source: YeastEnrichr library Pfam Domains 2019
Set type: genes whose proteins contain a domain or belong to a family

Genes (12):
SNX4, SNX41, VAM7, ATG20, MDM1, BEM1, VPS5, SNX3, YPT35, VPS17, BEM3, MVP1

Gene set: PX
